Organism: Homo sapiens
Source: Probes & Drugs

Targets (8):
- ALDH1A1 (aldehyde dehydrogenase 1 family member A1): biochemical pActivity 4.5
- AMPC: biochemical pActivity 4.05
- GAA (alpha glucosidase): biochemical pActivity 4.45
- GLA (galactosidase alpha): biochemical pActivity 4.5
- HPGD (15-hydroxyprostaglandin dehydrogenase): biochemical pActivity 4.5
- KDM4E (lysine demethylase 4E): biochemical pActivity 4.5
- MAPT (microtubule associated protein tau): biochemical pActivity 4.88
- RORC (RAR related orphan receptor C): cellular pActivity 5.41

Compound: PD218900
